# Glycogen storage disease type 13

Organism: Homo sapiens
Source: Enrichr library Rare Diseases GeneRIF ARCHS4 Predictions
Set type: genes associated with a disease
Resource: https://www.ncbi.nlm.nih.gov/gene/about-generif

Genes (200):
SDF4, OPTN, GYS1, SRL, EHBP1L1, ASB2, LDB3, NUCB1, FITM1, ALPK3, PACSIN3, SHISA4, TMEM38A, PHKA1, NRAP, ACTN2, UNC45B, STBD1, MYOM1, ABRA, ACADVL, RPL3L, PPP1R3C, MYBPC2, XIRP2,
TCAP, PERM1, RBM24, CLIC5, TNNT1, SMYD1, SEMA6C, SNTA1, GAMT, OBSCN, ABCD1, ARHGEF10L, AKT1S1, STAC3, KIF1C, GRN, FASTK, TCEA3, DUSP29, RXRA, TMBIM1, SH3BGR, FHOD1, TRIP10, MFN2,
CMYA5, ADSS1, ESRRA, PPP1R3A, LRRC14B, ACO2, CH17-472G23.4, ART1, MYOM3, ATP2A2, SMTNL2, YIPF7, C10orf71, H6PD, CA3, RPL7P3, CLPTM1, RTN2, CKMT2, MYO18A, PLEKHM2, SPEG, DUSP3, FYCO1, PRKACA,
RNF123, TBX15, FLII, KLHL40, APOBEC2, LRRC20, CTSA, CAVIN4, PGAM2, MACROD1, TNNC2, MYO18B, LDHD, USP13, MYH1, CTSD, ASB10, SLC4A2, GRINA, DHRS7C, MYADML2, ZBTB47, CKM, SVIL, PROB1,
TNNC1, SMCO1, MYL1, MYH2, TNNI2, COX6A2, ANKRD23, SYNPO, MYLK2, PYGM, RP11-766F14.2, CORO6, HSPB6, OGDH, NT5C1A, TOM1, RYR1, PGM1, SQSTM1, DUSP13B, MYOM2, JPH1, SCN4A, FBP2, HSPB8,
CACNG1, CACNA1S, FXYD1, FBXO40, HJV, NFE2L1, SMTNL1, DNASE1L1, CSRP3, CYB5R1, PTP4A3, BIN1, PRKAG3, LMOD2, KCNJ12, ACTN3, TPM2, CRAT, VGLL2, MAPKAPK2, LAMP1, SMPX, ALDH4A1, PFKFB1, TNNT3,
KLHL41, SLN, LRRC39, KLHL38, FHL1, TRIM54, UCP3, PHYH, ENO3, AMPD1, CALML6, DVL1, NAGLU, CAND2, PPDPFL, MYOT, TMEM52, PEBP4, MYF6, PLPP7, MYPN, PDLIM3, CLCN1, STYXL2, TRDN,
MYOZ3, WI2-1896O14.1, CASQ1, TMOD4, TXLNB, MYOZ1, MYBPC1, SGCG, ATP2A1, ACTA1, ZNF865, ANKRD2, CTDNEP1, MB, RP5-966M1.6, FHL3, NEB, COQ8A, JPH2, SGCA, SYPL2, HADHB, DCAF6, CLUH, PDE4DIP
